Compound: ML148
Species: Homo sapiens
Database: Probes & Drugs

Targets (7):
- NPC1 (NPC intracellular cholesterol transporter 1): biochemical pActivity 5.25
- RORC (RAR related orphan receptor C): biochemical pActivity 4.45
- GLA (galactosidase alpha): biochemical pActivity 5.15
- RAB9A (RAB9A, member RAS oncogene family): biochemical pActivity 5.45
- ALDH1A1 (aldehyde dehydrogenase 1 family member A1): biochemical pActivity 5.4
- HPGD (15-hydroxyprostaglandin dehydrogenase): inhibitor; biochemical pActivity 7.25
- SMN1 (survival of motor neuron 1, telomeric): biochemical pActivity 7.5
